Organism: Homo sapiens
Source: miEAA, miRTarBase mature

microRNAs (61):
hsa-miR-103a-3p, hsa-miR-106a-5p, hsa-miR-106b-3p, hsa-miR-106b-5p, hsa-miR-107, hsa-miR-125b-5p, hsa-miR-15a-5p, hsa-miR-15b-5p, hsa-miR-16-5p, hsa-miR-17-5p, hsa-miR-181a-5p, hsa-miR-1914-3p, hsa-miR-195-5p, hsa-miR-196a-3p, hsa-miR-20a-5p, hsa-miR-20b-5p, hsa-miR-218-5p, hsa-miR-221-5p, hsa-miR-27b-3p, hsa-miR-3128, hsa-miR-3188, hsa-miR-423-5p, hsa-miR-424-5p, hsa-miR-4257, hsa-miR-4310,
hsa-miR-4524a-5p, hsa-miR-4524b-5p, hsa-miR-4636, hsa-miR-490-3p, hsa-miR-497-5p, hsa-miR-503-5p, hsa-miR-5194, hsa-miR-519d-3p, hsa-miR-548ac, hsa-miR-548ae-3p, hsa-miR-548ah-3p, hsa-miR-548aj-3p, hsa-miR-548am-3p, hsa-miR-548aq-3p, hsa-miR-548bb-3p, hsa-miR-548d-3p, hsa-miR-548h-3p, hsa-miR-548j-3p, hsa-miR-548x-3p, hsa-miR-548z, hsa-miR-595, hsa-miR-646, hsa-miR-6736-3p, hsa-miR-6738-5p, hsa-miR-6838-5p,
hsa-miR-6843-3p, hsa-miR-6847-5p, hsa-miR-6848-3p, hsa-miR-6866-5p, hsa-miR-6873-5p, hsa-miR-6884-3p, hsa-miR-7157-5p, hsa-miR-8073, hsa-miR-877-5p, hsa-miR-93-5p, hsa-miR-99a-5p

microRNA set: MTMR3
